Panel: Monogenic Diabetes
Organism: Homo sapiens
Source: PanelApp Australia gene panels (green: diagnostic grade; amber: borderline; red: low evidence)
This panel contains genes associated with monogenic diabetes, including: -familial diabetes -neonatal diabetes -maturity onset diabetes of the young -insulin resistance (including lipodystrophy) It has been compared against the following Genomics England PanelApp panels with all discrepancies reviewed and resolved (February 2026) : monogenic diabetes (V3.8), familial diabetes (V1.68), neonatal diabetes (V5.14), multi-organ autoimmune diabetes (V1.12), diabetes with additional phenotypes suggestive of a monogenic aetiology (V1.68), and insulin resistance (including lipodystrophy)(V1.18). For a high suspicion of a mitochondrial DNA disorder: request a specific assay for mitochondrially encoded genes (such as mitochondrial genome sequencing or whole genome sequencing).
Parent terms: is a Endocrine disorders

Genes on the panel (115):
- STAT1 (signal transducer and activator of transcription 1): green, (monoallelic; autoimmune enteropathy and endocrinopathy - susceptibility to chronic infections syndrome MONDO:0013599) PMID:23534974 PMID:33027576
- GLIS3 (GLIS family zinc finger 3): green, (biallelic; neonatal diabetes mellitus with congenital hypothyroidism MONDO:0012436) PMID:16715098 PMID:21139041
- TFR2 (transferrin receptor 2): red, (biallelic; Hemochromatosis, type 3 604250) PMID:10802645 PMID:12130528
- PDIA6 (protein disulfide isomerase family A member 6): green, (biallelic; multiple congenital anomalies, MONDO:0019042, PDIA6-related) PMID:40974269 PMID:35856135
- GCK (glucokinase): green, (both monoallelic and biallelic (but biallelic mutations cause a more severe disease form); Diabetes mellitus, noninsulin-dependent, late onset, AD (MIM#125853); Diabetes mellitus, permanent neonatal 1, AR (MIM#606176)) PMID:19790256
- EIF2AK3 (eukaryotic translation initiation factor 2 alpha kinase 3): green, (biallelic; Wolcott-Rallison syndrome MONDO:0009192; neonatal diabetes mellitus MONDO:0016391) PMID:20202148 PMID:11997520
- TRMT10A (tRNA methyltransferase 10A): green, (biallelic; Microcephaly, short stature, and impaired glucose metabolism 1, 616033) PMID:34541035 PMID:24204302
- TMEM167A (transmembrane protein 167A): green, (biallelic; Microcephaly, epilepsy, and diabetes syndrome MONDO:0100328, TMEM167A-related)
- INS (insulin): green, (both monoallelic and biallelic; diabetes mellitus, permanent neonatal 4 MONDO:0030089; maturity-onset diabetes of the young type 10 MONDO:0013240) PMID:17855560 PMID:18451997
- IER3IP1 (immediate early response 3 interacting protein 1): green, (biallelic; Microcephaly, epilepsy, and diabetes syndrome, MIM# 614231; Primary microcephaly-epilepsy-permanent neonatal diabetes syndrome, MONDO:0013647) PMID:22991235 PMID:24138066
- WRN (WRN RecQ like helicase): green, (biallelic; Werner syndrome, MIM# 277700; MONDO:0010196) PMID:28476236 PMID:8602509
- LIPE (lipase E, hormone sensitive type): green, (biallelic; LIPE-related familial partial lipodystrophy, MONDO:0014431) PMID:27862896 PMID:25475467
- ZFP57 (ZFP57 zinc finger protein): green, (biallelic; Diabetes mellitus, transient neonatal, 1, MIM#601410) PMID:18622393 PMID:27075368
- TARS2 (threonyl-tRNA synthetase 2, mitochondrial): amber, (biallelic; Combined oxidative phosphorylation defect type 21, MONDO:0014398) PMID:39509107
- CELA2A (chymotrypsin like elastase 2A): green, (monoallelic; abdominal obesity-metabolic syndrome 4 MONDO:0032837) PMID:31358993
- PLIN1 (perilipin 1): green, (monoallelic; PLIN1-related familial partial lipodystrophy, MONDO:0013478) PMID:21345103 PMID:25114292
- MAFA (MAF bZIP transcription factor A): green, (monoallelic; Insulinomatosis and diabetes mellitus, OMIM #:147630) PMID:29339498
- YIPF5 (Yip1 domain family member 5): green, (biallelic; Microcephaly, epilepsy, and diabetes syndrome 2 , MIM#619278) PMID:33164986
- PAX4 (paired box 4): red, (both monoallelic and biallelic; Maturity-onset diabetes of the young, type IX MIM#612225; Transient neonatal diabetes mellitus, MONDO:0020525, PAX-4 related) PMID:17426099 PMID:14561778
- NARS2 (asparaginyl-tRNA synthetase 2, mitochondrial): green, (biallelic; Combined oxidative phosphorylation defect type 24, MONDO:0014547) PMID:40887432 PMID:35703918
- BSCL2 (BSCL2 lipid droplet biogenesis associated, seipin): green, (biallelic; congenital generalized lipodystrophy type 2 MONDO:0010020; diabetes mellitus MONDO:0005015) PMID:11479539 PMID:26239609
- FICD (FIC domain protein adenylyltransferase): amber, (biallelic; Monogenic diabetes, MONDO:0015967, FICD-related) PMID:36704923 PMID:36136088
- MFN2 (mitofusin 2): green, (biallelic; Multiple symmetric lipomatosis with partial lipodystrophy, MONDO:1060153)
- DCAF17 (DDB1 and CUL4 associated factor 17): green, (biallelic; Woodhouse-Sakati syndrome MONDO:0009419) PMID:24464444 PMID:19026396
- SIRT1 (sirtuin 1): red, (monoallelic; monogenic diabetes MONDO:0015967)
- CAV1 (caveolin 1): green, (both monoallelic and biallelic; Congenital generalized lipodystrophy type 3, MONDO:0012923)
- FOXP3 (forkhead box P3): green, (x-linked; immune dysregulation-polyendocrinopathy-enteropathy-X-linked syndrome MONDO:0010580) PMID:11137992 PMID:32234571
- SH2B1 (SH2B adaptor protein 1): green, (monoallelic; Severe early-onset obesity-insulin resistance syndrome due to SH2B1 deficiency, MONDO:0017994) PMID:37329217 PMID:31439647
- RFX6 (regulatory factor X6): green, (biallelic; Mitchell-Riley syndrome, 615710; Neonatal diabetes, intestinal atresia and hepatobiliary abnormalities) PMID:27167055 PMID:27185633
- ZNF808 (zinc finger protein 808): green, (biallelic; Pancreatic agenesis 3, MIM# 620991)
- NKX2-2 (NK2 homeobox 2): green, (biallelic; Syndromic neonatal diabetes, with severe developmental delay, hypotonia, cortical blindness, hearing impairment) PMID:24411943 PMID:9584121
- POLD1 (DNA polymerase delta 1, catalytic subunit): green, (monoallelic; mandibular hypoplasia-deafness-progeroid syndrome MONDO:0014157) PMID:23770608 PMID:33369179
- CAVIN1 (caveolae associated protein 1): green, (biallelic; Lipodystrophy, congenital generalized, type 4, MIM# 613327; MONDO:0013225) PMID:19726876 PMID:20300641
- AGPS (alkylglycerone phosphate synthase): red, (biallelic; Lipodystrophy, congenital generalized, type 1, 608594)
- DNAJC3 (DnaJ heat shock protein family (Hsp40) member C3): green, (biallelic; juvenile-onset diabetes mellitus-central and peripheral neurodegeneration syndrome MONDO:0014523) PMID:33486469 PMID:34630333
- KCNJ11 (potassium inwardly rectifying channel subfamily J member 11): green, (monoallelic; permanent neonatal diabetes mellitus MONDO:0100164) PMID:30086875 PMID:20922570
- PCYT1A (phosphate cytidylyltransferase 1A, choline): amber, (biallelic; Lipodystrophy, congenital generalized, type 5, MIM# 620680) PMID:24889630
- MNX1 (motor neuron and pancreas homeobox 1): green, (biallelic; Permanent neonatal diabetes mellitus, MONDO:0100164, MNX1-related) PMID:24411943 PMID:23562494
- PPARG (peroxisome proliferator activated receptor gamma): green, (monoallelic; Insulin resistance, severe, digenic; FPLD3)
- COQ2 (coenzyme Q2, polyprenyltransferase): green, (biallelic; coenzyme Q10 deficiency, primary, 1 MONDO:0011829) PMID:16400613 PMID:30337132
- AIRE (autoimmune regulator): green, (both monoallelic and biallelic; Autoimmune polyendocrinopathy syndrome , type I, with or without reversible metaphyseal dysplasia, MIM#240300)
- CTLA4 (cytotoxic T-lymphocyte associated protein 4): green, (monoallelic; Autoimmune lymphoproliferative syndrome, type V (MIM#616100), AD)
- APPL1 (adaptor protein, phosphotyrosine interacting with PH domain and leucine zipper 1): red, (monoallelic; {Maturity-onset diabetes of the young, type 14}, 616511; Diabetes) PMID:26073777 PMID:36208030
- PDX1 (pancreatic and duodenal homeobox 1): green, (both monoallelic and biallelic; Pancreatic agenesis 1 - MIM#260370 (AR); Maturity-onset diabetes of the young type 4, MONDO:0011667) PMID:9326926 PMID:10545531
- EIF2S3 (eukaryotic translation initiation factor 2 subunit gamma): green, (x-linked; microcephaly; MEHMO syndrome (X-linked NDM and microcephaly),300148) PMID:28055140
- HFE (homeostatic iron regulator): red, (biallelic; haemochromatosis type 1 MONDO:0021001) PMID:8696333 PMID:10575540
- AGPAT2 (1-acylglycerol-3-phosphate O-acyltransferase 2): green, (biallelic; congenital generalized lipodystrophy type 1 MONDO:0012071) PMID:33651552 PMID:30296183
- ITCH (itchy E3 ubiquitin protein ligase): green, (biallelic; Syndromic multisystem autoimmune disease due to ITCH deficiency, MONDO:0013245) PMID:20170897 PMID:31091003
- FOXC2 (forkhead box C2): red, (unknown; Lymphedema-distichiasis syndrome, 153400; Lymphedema-distichiasis syndrome with renal disease and diabetes mellitus, 153400)
- SLC2A2 (solute carrier family 2 member 2): green, (biallelic; Fanconi-Bickel syndrome, MIM#	227810) PMID:22831748
- DMXL2 (Dmx like 2): red, (monoallelic; Polyendocrine-polyneuropathy syndrome , MIM#	616113) PMID:30237576 PMID:31688942
- KLF11 (KLF transcription factor 11): red, (monoallelic; Maturity-onset diabetes of the young, type VII, 610508; Maturity Onset Diabetes of the Young) PMID:15774581 PMID:26248217
- ALMS1 (ALMS1 centrosome and basal body associated protein): green, (biallelic; Alstrom syndrome MONDO:0008763) PMID:11941369 PMID:17594715
- NFKB1 (nuclear factor kappa B subunit 1): red, (monoallelic; Monogenic diabetes, MONDO:0015967) PMID:37104866
- HJV (hemojuvelin BMP co-receptor): red, (biallelic; Hemochromatosis, type 2A, 602390)
- GATA6 (GATA binding protein 6): green, (monoallelic; pancreatic hypoplasia-diabetes-congenital heart disease syndrome MONDO:0010802) PMID:25706805 PMID:25708516
- HDAC4 (histone deacetylase 4): amber, (monoallelic; Monogenic diabetes, MONDO:0015967) PMID:30968599
- NSMCE2 (NSE2 SUMO ligase component of SMC5/6 complex): amber, (biallelic; Seckel syndrome 10, MONDO:0014991) PMID:25105364
- DUT (deoxyuridine triphosphatase): green, (biallelic; Bone marrow failure and diabetes mellitus syndrome (MIM#620044)) PMID:28073829 PMID:35611808
- ONECUT1 (one cut homeobox 1): green, (biallelic; Syndromic diabetes; Neonatal diabetes mellitus MONDO:0016391) PMID:37639628 PMID:34663987
- MT-TW (mitochondrially encoded tRNA tryptophan): green, (mitochondrial; Mitochondrial disease (MONDO:0044970), MT-TW-related) PMID:7695240 PMID:9266739
- AKT2 (AKT serine/threonine kinase 2): red, (monoallelic; Diabetes mellitus, type II, 125853) PMID:17576055 PMID:15166380
- PLAAT3 (phospholipase A and acyltransferase 3): green, (biallelic; Lipodystrophy, familial partial, type 9, MIM# 620683)
- LRBA (LPS responsive beige-like anchor protein): green, (biallelic; Immunodeficiency, common variable, 8, with autoimmunity) PMID:25468195 PMID:25479458
- CNOT1 (CCR4-NOT transcription complex subunit 1): green, (monoallelic; Holoprosencephaly 12 with or without pancreatic agenesis MONDO:0032787)
- BLM (BLM RecQ like helicase): green, (biallelic; Bloom Syndrome MIM# 210900; Short stature, dysmorphic facies) PMID:17407155 PMID:9285778
- CP (ceruloplasmin): green, (biallelic; Aceruloplasminemia, MONDO:0011426) PMID:25661792
- MANF (mesencephalic astrocyte derived neurotrophic factor): amber, (biallelic; Diabetes, deafness, developmental delay, and short stature syndrome, MIM# 620651) PMID:26077850 PMID:33500254
- WFS1 (wolframin ER transmembrane glycoprotein): green, (both monoallelic and biallelic; Wolfram-like syndrome, autosomal dominant, 614296; Wolfram syndrome, 222300) PMID:27185633 PMID:27217304
- EPHX1 (epoxide hydrolase 1): amber, (monoallelic; Hereditary lipodystrophy, MONDO:0020087, EPHX1-related) PMID:34342583
- PPP1R15B (protein phosphatase 1 regulatory subunit 15B): amber, (biallelic; Autosomal recessive juvenile-onset diabetes with microcephaly, epilepsy and intellectual disability,616817) PMID:26159176 PMID:26307080
- PCBD1 (pterin-4 alpha-carbinolamine dehydratase 1): green, (biallelic; Hyperphenylalaninemia, BH4-deficient, D, 264070; Recessive neonatal hyperphenylalaninemia and later onset diabetes (puberty)) PMID:24204001 PMID:24848070
- GATA4 (GATA binding protein 4): green, (monoallelic; neonatal diabetes mellitus MONDO:0016391) PMID:27810688 PMID:24696446
- HNF1A (HNF1 homeobox A): green, (monoallelic; MATURITY-ONSET DIABETES OF THE YOUNG, TYPE 3; Maturity-Onset Diabetes Of The Young)
- ZMPSTE24 (zinc metallopeptidase STE24): green, (both monoallelic and biallelic; Mandibuloacral dysplasia with type B lipodystrophy, 608612; Familial partial lipodystrophy, MONDO:0020088) PMID:11923874 PMID:22718200
- ZBTB20 (zinc finger and BTB domain containing 20): green, (monoallelic; Primrose syndrome MONDO:0009798; Primrose syndrome (tall stature, macrocephaly, intellectual disability, disturbed behaviour, unusual facial features, diabetes,) PMID:20644156 PMID:27061120
- LIPC (lipase C, hepatic type): red, (unknown; {Diabetes mellitus, noninsulin-dependent}, MIM#125853) PMID:1671786 PMID:12777476
- CEL (carboxyl ester lipase): green, (monoallelic; Diabetes and pancreatic exocrine dysfunction; Maturity-onset diabetes of the young, type VIII, 609812) PMID:24062244 PMID:21784842
- PIK3R1 (phosphoinositide-3-kinase regulatory subunit 1): green, (monoallelic; SHORT syndrome MONDO:0010026; Short stature, hyperextensibility of joints and/or inguinal hernia, ocular depression, Rieger anomaly, and teething delay (SHORT) ) PMID:23810378 PMID:32879144
- ADRA2A (adrenoceptor alpha 2A): red, (monoallelic; Lipodystrophy, familial partial, type 8, OMIM #620679) PMID:27376152
- EIF2B1 (eukaryotic translation initiation factor 2B subunit alpha): green, (monoallelic; Neonatal diabetes mellitus, MONDO:0016391, EIF2B1-related) PMID:31882561
- NEUROG3 (neurogenin 3): green, (biallelic; congenital malabsorptive diarrhea 4 MONDO:0012479) PMID:25650326 PMID:26288179
- PTRH2 (peptidyl-tRNA hydrolase 2): green, (biallelic; Infantile-onset multisystem neurologic, endocrine, and pancreatic disease, MIM# 616263) PMID:25558065 PMID:25574476
- INSR (insulin receptor): green, (both monoallelic and biallelic; insulin-resistance syndrome type A MONDO:0012520; Rabson-Mendenhall syndrome MONDO:0009874) PMID:34965699 PMID:8288049
- MT-TG (mitochondrially encoded tRNA glycine): green, (mitochondrial; Maternally-inherited diabetes and deafness, MONDO:0010785) PMID:27519417
- SLC19A2 (solute carrier family 19 member 2): green, (both monoallelic and biallelic; thiamine-responsive megaloblastic anemia syndrome MONDO:0009575; Diabetes mellitus, MONDO:0005015) PMID:10391221 PMID:14994241
- IL2RA (interleukin 2 receptor subunit alpha): green, (biallelic; Neoantal diabetes, congenital hypothyrodism (multiple autoimmune) Recessive; {Diabetes, mellitus, insulin-dependent, susceptibility to, 10}, 601942) PMID:17196245
- SLC29A3 (solute carrier family 29 member 3): green, (biallelic; Histiocytosis-lymphadenopathy plus syndrome, MIM#602782) PMID:19336477 PMID:22238637
- RNU4ATAC (RNA, U4atac small nuclear): green, (biallelic; RNU4ATAC spectrum disorder MONDO:0100558; Microcephalic osteodysplastic primordial dwarfism, type I (MIM# 210710)) PMID:23794361 PMID:26522830
- PTF1A (pancreas associated transcription factor 1a): green, (biallelic; Diabetes mellitus, permanent neonatal, with cerebellar agenesis, MIM#609069) PMID:24212882 PMID:21749365
- SMPD4 (sphingomyelin phosphodiesterase 4): green, (biallelic; Neurodevelopmental disorder with microcephaly, arthrogryposis, and structural brain anomalies MIM#618622)
- HNF1B (HNF1 homeobox B): green, (monoallelic; renal cysts and diabetes syndrome MONDO:0007669) PMID:25536396 PMID:9703339
- PAX6 (paired box 6): red, (monoallelic; Monogenic diabetes, MONDO:0015967, PAX6-related) PMID:36202929 PMID:22153401
- MT-TT (mitochondrially encoded tRNA threonine): green, (mitochondrial; Mitochondrial disease (MONDO:0044970), MT-TT-related) PMID:32083134 PMID:8769114
- LMNA (lamin A/C): green, (monoallelic; Lipoatrophy with Diabetes, Hepatic Steatosis, Hypertrophic Cardiomyopathy, and Leukomelanodermic Papules; Severe insulin resistance, partial lipodystrophy and d) PMID:24002959 PMID:26775134
- POC5 (POC5 centriolar protein): green, (biallelic; Ciliopathy, MONDO:0005308, POC5-related) PMID:40590205 PMID:29272404
- PPP1R3A (protein phosphatase 1 regulatory subunit 3A): red, (monoallelic; Insulin resistance, severe, digenic 125853) PMID:29948331 PMID:12118251
- MT-TL1 (mitochondrially encoded tRNA leucine 1 (UUA/G)): green, (mitochondrial; Mitochondrial disease (MONDO:0044970), MT-TL1-related) PMID:9323566 PMID:12221518
- HNF4A (hepatocyte nuclear factor 4 alpha): green, (monoallelic; Fanconi renotubular syndrome 4, with maturity-onset diabetes of the young  616026; Maturity-Onset Diabetes Of The Young, Type 1) PMID:28242437 PMID:8945471
- HAMP (hepcidin antimicrobial peptide): red, (biallelic; Hemochromatosis, type 2B 613313) PMID:33861982 PMID:12469120
- DYRK1B (dual specificity tyrosine phosphorylation regulated kinase 1B): green, (monoallelic; Metabolic syndrome (coronary artery disease, hypertension, central obesity and diabetes); Abdominal obesity-metabolic syndrome 3, 615812) PMID:34193236 PMID:34786696
- POC1A (POC1 centriolar protein A): green, (biallelic; Short stature-onychodysplasia-facial dysmorphism-hypotrichosis syndrome, MONDO:0013894) PMID:22840364 PMID:22840363
- MIA3 (MIA SH3 domain ER export factor 3): green, (biallelic; Ondontochondrodysplasia 2 with hearing loss and diabetes , MIM#619269) PMID:32101163 PMID:33778321
- SLC40A1 (solute carrier family 40 member 1): red, (monoallelic; Hemochromatosis, type 4, MIM# 606069) PMID:34601591 PMID:33341511
- COQ9 (coenzyme Q9): red, (biallelic; encephalopathy-hypertrophic cardiomyopathy-renal tubular disease syndrome MONDO:0013840) PMID:19375058 PMID:26081641
- RNU6ATAC (RNA, U6atac small nuclear): green, (biallelic; Mendez-Johnson immunoneurologic syndrome, MIM# 621585) PMID:40975062 PMID:41808409
- STAT3 (signal transducer and activator of transcription 3): green, (monoallelic; STAT3-related early-onset multisystem autoimmune disease MONDO:0014414) PMID:25038750 PMID:25359994
- MT-TV (mitochondrially encoded tRNA valine): green, (mitochondrial; Mitochondrial disease (MONDO:0044970), MT-TV-related) PMID:9450773 PMID:12056939
- NEUROD1 (neuronal differentiation 1): green, (both monoallelic and biallelic; Monogenic diabetes, MONDO:0015967) PMID:20573748 PMID:10545951
- BLK (BLK proto-oncogene, Src family tyrosine kinase): red, (monoallelic; Maturity-onset diabetes of the young, type 11, 613375; Maturity Onset Diabetes of the Young)
- MT-TS2 (mitochondrially encoded tRNA serine 2 (AGU/C)): green, (mitochondrial; Mitochondrial disease (MONDO:0044970), MT-TS2-related) PMID:9792552 PMID:10090882
- CIDEC (cell death inducing DFFA like effector c): red, (biallelic; CIDEC-related familial partial lipodystrophy MONDO:0014098) PMID:20049731
- UNC13A (unc-13 homolog A): red, (monoallelic; Monogenic diabetes, MONDO:0015967, UNC13A-related) PMID:40011789
- ABCC8 (ATP binding cassette subfamily C member 8): green, (both monoallelic and biallelic; Maturity-onset diabetes of the young, type 12, MIM# 621196; permanent neonatal diabetes mellitus MONDO:0100164) PMID:21054355 PMID:32027066
- CISD2 (CDGSH iron sulfur domain 2): green, (biallelic; Wolfram syndrome, MIM#2604928) PMID:10739754 PMID:17846994
